response to cytokine
Homo sapiens, miEAA, miRPathDB GO Biological process mature

microRNAs (89):
- hsa-miR-452-5p
- hsa-miR-30e-5p
- hsa-miR-22-3p
- hsa-miR-206
- hsa-miR-144-3p
- hsa-miR-15a-5p
- hsa-miR-30d-5p
- hsa-miR-194-5p
- hsa-miR-126-3p
- hsa-miR-494-3p
- hsa-miR-365a-3p
- hsa-miR-423-3p
- hsa-miR-744-5p
- hsa-miR-34a-5p
- hsa-miR-98-5p
- hsa-miR-378a-3p
- hsa-miR-16-5p
- hsa-miR-212-3p
- hsa-miR-186-5p
- hsa-miR-148a-3p
- hsa-miR-10b-5p
- hsa-miR-1-3p
- hsa-miR-3927-5p
- hsa-miR-34b-5p
- hsa-miR-23a-3p
- hsa-miR-183-5p
- hsa-miR-18a-5p
- hsa-miR-125b-1-3p
- hsa-miR-448
- hsa-miR-135b-5p
- hsa-miR-203a-3p
- hsa-miR-27a-3p
- hsa-miR-182-5p
- hsa-miR-1181
- hsa-miR-524-5p
- hsa-miR-625-3p
- hsa-miR-503-3p
- hsa-miR-324-5p
- hsa-miR-140-5p
- hsa-miR-200a-3p
- hsa-miR-429
- hsa-miR-145-5p
- hsa-miR-223-3p
- hsa-miR-138-5p
- hsa-miR-331-3p
- hsa-miR-200b-3p
- hsa-miR-30b-5p
- hsa-miR-1277-3p
- hsa-miR-339-3p
- hsa-miR-96-5p
- hsa-miR-124-3p
- hsa-miR-143-3p
- hsa-miR-33a-5p
- hsa-miR-15b-5p
- hsa-miR-133b
- hsa-miR-132-3p
- hsa-miR-184
- hsa-miR-101-3p
- hsa-miR-34c-5p
- hsa-miR-152-3p
- hsa-miR-155-5p
- hsa-miR-200c-3p
- hsa-miR-214-3p
- hsa-miR-126-5p
- hsa-miR-125b-5p
- hsa-miR-221-3p
- hsa-let-7c-3p
- hsa-miR-451a
- hsa-miR-26a-5p
- hsa-miR-26b-5p
- hsa-miR-195-5p
- hsa-miR-146a-5p
- hsa-miR-21-5p
- hsa-miR-199a-5p
- hsa-miR-29b-3p
- hsa-miR-668-3p
- hsa-miR-95-3p
- hsa-miR-205-5p
- hsa-miR-204-5p
- hsa-miR-33b-5p
- hsa-miR-30c-5p
- hsa-miR-125a-5p
- hsa-miR-29c-3p
- hsa-miR-9-5p
- hsa-miR-4804-5p
- hsa-miR-135a-5p
- hsa-miR-29a-3p
- hsa-miR-181a-5p
- hsa-miR-892b
